Gene set: chromatin remodeling (GO:0006338)
Species: Caenorhabditis elegans
Database: WormEnrichr library GO Biological Process GeneRIF Predicted zscore
Set type: genes predicted for the term from their co-expression with genes already linked to it

Genes (200):
F10E9.3, T05H10.4, bmk-1, lex-1, F54D5.5, swsn-2.2, him-1, pcn-1, top-1, set-2, jmjd-2, swsn-4, mys-1, F16B12.6, flh-1, EEED8.15, inx-3, noca-1, cec-5, ccr-4, snpc-4, adr-1, kle-2, spt-16, hda-3,
phf-10, F12F6.1, plk-1, pola-1, mcm-4, pole-1, F59E12.1, prp-8, cdl-1, lin-53, evl-14, efl-1, smrd-1, capg-1, mcd-1, emb-5, scc-3, pig-1, C39B5.2, tlk-1, swsn-1, rsp-2, mcm-3, npp-3, attf-2,
spdl-1, smc-3, fzy-1, C35E7.5, fbxc-51, dpff-1, ZK154.5, rad-54.L2, scc-1, hrpf-2, C17E4.20, cyk-4, athp-2, bub-3, brf-1, lin-54, mtm-3, rnr-1, wdr-5.1, T07F8.4, cfp-1, ndc-80, baz-2, set-21, gfl-1,
lsd-1, htz-1, dnsn-1, zen-4, coh-1, bet-2, wnk-1, ZK1053.4, bltp-2, npp-10, gon-4, hasp-1, hel-1, rgr-1, spr-3, swsn-9, hrpr-1, unc-37, set-1, mep-1, pqe-1, mes-4, hcf-1, ztf-18, knl-2,
ham-3, sin-3, sex-1, xpo-1, let-418, snfc-5, cdk-1, ulp-2, swsn-7, top-2, lin-15B, sdc-1, tres-1, ced-4, hsr-9, rtfo-1, icp-1, pqn-59, lin-35, C01G6.3, lin-65, apr-1, ced-9, swan-1, dpl-1,
div-1, pcmd-1, hrpa-1, cht-1, panl-3, drsh-1, Y42H9AR.4, nasp-2, citk-1, cdc-25.2, mcm-7, ccep-97, epg-2, cfim-2, tam-1, cec-8, chdp-1, apc-1, sur-2, citk-2, swsn-6, smc-4, F44F1.6, spt-5, knl-1,
asd-1, npp-8, C50F2.2, ctr-9, hlh-2, sftb-1, nrd-1, mcm-10, chd-3, ddx-17, hcp-1, cdc-5L, mig-14, skp-1, npp-21, isw-1, cya-1, mis-12, dcap-2, jhdm-1, rif-1.1, C41D11.3, nrde-3, tba-1, dpy-28,
pri-1, ergo-1, dscc-1, smk-1, aspm-1, orc-4, cdt-1, ani-1, ctf-4, pbrm-1, dsh-2, ubr-5, dpy-26, brc-1, tim-1, capg-2, F28H6.4, lin-13, hcp-6, alg-2, fcd-2, mrg-1, sys-1, gei-6, cyb-1
